Organism: Homo sapiens
Source: miEAA, NPInter mature

microRNAs (2):
hsa-miR-154-3p, hsa-miR-487a-3p

microRNA set: NONHSAG039063
